Organism: Mus musculus
Source: miEAA, miRTarBase mature

microRNAs (20):
mmu-miR-149-5p mmu-miR-1843a-3p mmu-miR-1b-5p mmu-miR-297b-3p mmu-miR-329-3p mmu-miR-342-3p mmu-miR-362-3p mmu-miR-377-3p mmu-miR-466a-3p mmu-miR-466b-3p mmu-miR-466c-3p mmu-miR-466d-3p mmu-miR-466e-3p mmu-miR-466f-3p mmu-miR-466i-3p mmu-miR-466m-3p mmu-miR-466o-3p mmu-miR-466p-3p mmu-miR-467g mmu-miR-710

microRNA set: Acot11
